nucleosome disassembly
Gallus gallus, Gene Ontology annotations

The controlled breakdown of nucleosomes, the beadlike structural units of eukaryotic chromatin composed of histones and DNA.

Identifier: GO:0006337
Parent terms: is a protein-DNA complex disassembly; is a nucleosome organization
Aspect: biological process
Evidence codes: IBA biological aspect of ancestor; IEA electronic annotation

Genes annotated directly (3):
- SSRP1 (structure specific recognition protein 1): involved in, IEA
- ATAD2 (ATPase family, AAA domain containing 2): involved in, IBA
- ATAD2B (ATPase family, AAA domain containing 2B): involved in, IBA
